# hsa-miR-3662

Organism: Homo sapiens
Source: DIANA-TarBase v9

Targets supported by RNA-Seq (1698):
GRAMD1C, PLD1, FOXD4L6, C4BPB, BCKDHB, KLF13, PDP1, DGCR6L, PCMTD1, OSGEPL1, SHISA2, IMPACT, TMEM120A, PMVK, PLOD2, ICA1L, ZC3H12B, DCK, LTB4R2, CAMK1D, DPCD, SELL, RASSF2, DRC9, SURF1,
KCNJ14, PI4K2B, ECH1, APLF, IDNK, EBI3, DZANK1, ITGB3, FBXO32, CT83, TLE6, SYNE2, RTN1, CNTNAP3, MEF2A, C5orf34, ACSS3, CYP2J2, GALNT18, MBNL3, NFKB2, PRRX1, CTSA, B3GALT4, AKR1C1,
POPDC2, TFPI, RAB27B, FUOM, TMEM107, CCDC159, C7orf57, SMIM10L1, LDHD, ANO8, CDK5RAP3, SCEL, TMEM143, AKR1B10, IFI16, SYT8, ZNF518A, PARP10, CEP192, PHYH, GOLGA8G, PRKAR1B, ZNF776, EDIL3, GDF15,
PIK3CA, TJP3, INSIG2, ANKRD37, DCLRE1A, CUEDC2, ARHGAP5, VAMP8, CNIH3, ADAMTS17, ASDURF, H1-2, CEBPD, UBXN2B, EGLN3, OSBPL7, CSF1, ZNF331, ORAI3, TBXAS1, ATP6V1E1, AKAP6, WDR45, CARF, ZNF737,
BORCS7, EPB41L4A, MPI, TPRG1L, UBE2QL1, PORCN, ANKRD28, ELL2, UBE2L6, TNFRSF21, PTTG1IP, CUL4B, EMP3, LMLN, SH3TC2, PLXNA3, BBIP1, CYP2C19, CYB561D1, XRN1, PFKFB4, HFE, PEX11A, KLF6, LEPROT,
TMEM128, OAS3, BTN3A1, RB1CC1, GP1BA, DHRS7, HPS3, MYLK, SLC47A2, LXN, RERG, F8, OCIAD2, CEP126, SLC25A40, FBXL5, GALK1, DAPK2, TRAPPC11, LAMC2, LAMP2, NPC2, MAEL, SYT1, ZNF431,
CC2D2A, RIBC2, EYA1, SEC31A, DNASE1L1, MDK, DPYSL2, ADD3, CCN5, PTPRG, ATF5, ZNF334, ZNF44, CRACR2B, RNF170, CYP2E1, RCAN2, IRF1, NLRC5, TLR5, MAMLD1, GGH, TRIM47, APOL6, TLCD1,
KRTAP19-1, MTUS1, PSMB9, CYP4V2, TM4SF18, KIAA0408, RNF146, IDUA, ETV5, LMBRD1, ERI2, PLPP5, DUSP6, CASTOR1, DRC3, RAC3, LZTFL1, STEAP2, DOCK11, C1GALT1C1, ALOX15, EFL1, ICA1, STS, CPVL,
TMEM135, MASP2, MIMS2, CCDC14, COMMD3, AKR1C3, ACTA2, IL32, GSDMD, SHARPIN, CAV2, GPR19, SLC16A9, CKLF, YPEL1, SGSM2, TRADD, ARRB1, NEURL2, PCED1A, ATG16L2, GJC2, GCNT3, WDR5B, DENND10,
LACTB, RPL36A-HNRNPH2, BRME1, SLC6A12, ALDH3A2, SULT1C2, SORL1, GARIN1A, ZNF429, BBOF1, SERINC3, GPR137C, SERINC1, UXT, BBS1, LHX4, RILP, DNAJA1, LOXL4, PIR, ASB2, DAD1, TCTA, SPTLC3, IFT80,
GDAP1L1, RGS9, LACTB2, HSPA8, SH2D4A, FERRY3, CDK15, TRMO, ADGRF5, PYGB, DNAH10, AHR, CTNNBIP1, DNAAF1, BMPR1B, NAGLU, POLR2J2, OSBPL1A, DUS4L-BCAP29, ATOSA, HDAC5, ARRDC3, LGR4, IKBKE, POLK,
PRAG1, BMP1, PABPC1L, S100A6, NAAA, MAN2B2, TRIB2, SLC16A3, DYNC2H1, TMEM106B, PAG1, RRAGD, PGLS, PRSS2, BNIP3L, FAM3C, ITGA1, CTBS, SHISA4, IRF9, PARD3B, PRXL2A, SAA2, NDUFAF6, RASGRP1,
NUDT18, TMEM179B, LPXN, BBS10, SMAD7, NLGN1, PHF6, LIPA, MSX2, NECTIN4, ABCA5, MYEF2, DNAJC22, CYB5R1, ACADS, ABCA3, KLHL24, SHROOM3, FTL, ZBTB47, TMEM255B, ITPRID2, MCOLN3, MUC1, GBP1,
WDR11, WBP1L, CELF2, ATP6V1C1, CSGALNACT2, FAM13B, TMEM265, SLC22A15, CFAP70, H2AC6, HGSNAT, SNX21, NHLH1, LIN9, PDGFB, PGF, APOBEC3B, CA11, GOLPH3L, ZFP28, VPS45, PYROXD1, TMEM59, BMP4, NALCN,
H2AC25, SLC5A3, CRPPA, MORN1, KCNC3, KNDC1, BSCL2, MXD4, DNAAF8, HPSE, BAX, SCART1, STAT5A, BMF, DERL3, TYMP, SVIP, TANK, SCD, TFRC, MROH1, CYBA, ATP8A1, HMMR, REEP6,
ANXA1, ZNF608, ZNF219, SAA1, RFPL4A, ATL1, KRABD2, DHRS4, PADI1, CD63, TAX1BP1, DPP7, NUTM2B, SOWAHB, KIF5C, PSTK, CAVIN2, GALC, PMFBP1, HPGD, IGFBP7, SULT1A3, FOXD4L5, NPAS1, ARPIN,
LIAS, ZNF141, ID4, PLXNA2, TSPAN1, RIMOC1, PLBD1, ACOT1, GAB2, SQOR, ADAMTS13, PCLO, ZSCAN16, AKR1B1, WNT9A, GNAL, ZNF83, ARSA, TBC1D8B, SYTL2, FOXD4, CFAP44, CHN2, BLTP1, OLFML3,
ABHD14A-ACY1, MAT1A, NQO1, ACSS2, SMPDL3B, SLC2A12, MVP, USO1, ZDHHC11, SUMF1, MBP, UMAD1, S100P, OTUD7A, LTB4R, PTPRR, TLR3, CSF2, GPR160, NCOA2, HECW1, PDE8A, CCDC90B, CFAP61, TMEM254,
TP53INP1, ATM, RPL17-C18orf32, DNAI7, CCDC149, RNLS, STK32C, ANG, HSD17B8, SLFN5, COXFA4L3, GAL3ST2, SAMD13, TEX19, ZNF611, ZFAND2A, MRNIP, PGAP3, ATF2, IL18, SLC30A1, ZNF549, PLAAT3, ANXA4, TMT1A,
P2RX6, ZBED6, SLC1A3, TBC1D32, SCAMP5, CASD1, AGA, NIBAN1, CCDC39, MYO16, FMNL2, MFSD6, DNPH1, SPATS1, APOL3, H4C14, GPAA1, SLK, MXD3, TNFRSF9, ZNF860, GALNT12, SAMD9L, HNMT, SCARB2,
PLA2G4C, TPCN1, HYI, IGDCC4, CHST15, PLPP3, SIGIRR, ZNF577, ETV6, S100A4, SAMTOR, PLXNA1, NEFL, SEPSECS, NRP1, CXADR, MAOA, PSD4, MTCL3, DMAC2L, NCKAP1, IL31RA, SLC38A6, ZNF493, SLC2A3,
PHYKPL, CENPC, CAV1, BTC, RAB9B, ARSD, HERPUD1, HEMK1, MTHFR, SEMA3C, FBXO4, ITGA10, NDRG1, UBE2Q2, PRSS16, RADX, ETV1, CYP27B1, KHK, CD34, BHLHE40, SCN5A, GALNT5, IDI1, RCBTB2,
MFGE8, RIPK1, NAXE, ZNF674, SLC16A13, MXI1, SEL1L3, MAN2C1, EYA4, TPP1, BCKDHA, MORC4, C19orf33, KCNT2, CENPU, DHRS4L2, LRRC66, NRROS, FIBP, TNFSF15, AP4S1, RBPJ, CAVIN3, DNAAF11, HLA-DMA,
TRIQK, ANXA8, PLCD3, LGALS3BP, LFNG, PPM1D, NEURL3, METRN, ASB9, CAST, CST4, RABL2B, CEP15, ST8SIA1, PNPLA8, IQSEC2, TM7SF2, MEGF9, RASGEF1B, EVI2B, PPM1H, CGA, CD82, CTSS, CST2,
PIH1D2, JAKMIP2, GRAMD2B, UAP1L1, DSTN, SLC46A3, SOD3, RNASEK, RAB26, ADAM8, NMI, STXBP3, RGL3, NR2C1, MAP2, ARMCX1, ENPP4, CYP1B1, SPINT2, UACA, PTP4A3, ALDH3B1, ABHD14B, VSTM2L, ZNF84,
EDA2R, IFITM3, JMJD7-PLA2G4B, SNX10, UCP2, SDSL, MPND, ABCA1, C5AR1, TEC, ABLIM2, STKLD1, AMY2B, TSC22D1, GABARAP, MDH1B, MMP9, C1QTNF6, PLCL2, FAM221A, PDE5A, CREB3L3, FIG4, GABRR2, PKD2,
ZNF256, EFEMP1, STK26, PROX2, ZNF268, CEMIP, MILR1, CYB561D2, MDM2, PCSK4, ME3, OLFML2A, BBX, PPARG, KLRC3, RPS6KL1, POLD4, OCIAD1, ERRFI1, ZNF345, FOXD4L4, ADGRD1, BACH1, MAPK11, MC1R,
MOK, ARHGEF6, KLF5, DENND3, C1S, S100A3, PNRC1, ZNF471, SLC35B3, DZIP3, SPRY1, SYT11, BTN3A3, IDH1, RAB4B, STAG1, DEPP1, ARNT2, AARD, PLAU, RAPGEF3, EVI2A, BEST1, SLC67A1, HLA-DMB,
SSBP2, TMEM14C, BCDIN3D, NPRL2, DET1, VGLL4, KLF3, PAX8, RICTOR, EPM2AIP1, UNC13A, FADS1, FRMPD3, YBEY, GUK1, KCTD4, MDP1, CSGALNACT1, GBP2, NUCB2, MTMR11, TOP6BL, DRAM1, DUSP10, GLRX,
SYNM, MYL5, IRAK2, YIPF1, MPPE1, BAAT, ZFP62, ROGDI, F13A1, GARIN1B, ZNF616, FGFBP1, CHCHD6, LRRC75A, PSMB10, PCDHGA10, SLC6A17, TTLL1, PPP1R3E, IQGAP2, TCP11L2, C1QTNF3-AMACR, RETREG1, NLGN3, CCDC88B,
JKAMP, ZNF530, CDKN1A, TRAPPC6A, SLC27A1, FGFBP3, P2RX4, CALCB, ZNF136, HINT2, FOXD4L1, PLEKHB1, TIGAR, MOSPD1, CLGN, LURAP1L, ZDHHC21, GADD45B, CADPS2, HCFC1R1, TM4SF19, PITPNM3, PGCKA1, MMD, SERPINB8,
PLXDC2, C12orf57, SUGCT, SESTD1, CCNG2, CD58, THRB, TBCEL, ZNF829, ANAPC16, ZBTB1, PDCD4, SLC6A13, SDCCAG8, MB, PSMB8, GMFG, KPNA7, HMGCS1, BBC3, HOOK2, TM4SF1, RRAGB, SLC50A1, GGT1,
SLC5A2, NUDT8, C2orf66, SPANXA1, PIGK, HDAC6, ANKRD49, PRSS23, TMEM35B, ZNF396, KDM3A, ZNF26, INSIG1, TMEM53, CCDC186, SLC12A8, MAP9, SACK1H, CACNB3, MGST2, CPEB2, GABRB3, PDE4B, LMO2, ATP5ME,
ARHGAP20, FUT2, RHPN1, ESAM, B3GLCT, PIGW, FAM111A, SLC44A5, S100A13, UNC5CL, UBA7, PDK1, RPS27L, EPS8, CHMP1B, PAQR8, BLVRB, INA, CCAR1, CCDC191, SPSB2, DCUN1D4, C1R, GOLGA8R, FAM162A,
MYO3B, C6orf141, TCEAL4, RBM43, PSME2, IFI27L2, ACSM3, DNAJB9, NR1H3, CEP57, AMIGO2, KCNS3, RNF141, KLHDC7B, MT2A, ATP10D, BEX3, SPNS2, ZNF449, CYP2U1, ENDOV, CFAP119, SHISA3, WDR19, RETREG2,
ZNF594, ABCC3, HAGHL, KRT15, COLGALT2, QDPR, SAP30L, USP12, RABAC1, CEP295, IL6ST, XK, C3orf62, GEM, ANKRD29, SLC37A2, HLA-F, TRMT10A, CLU, RSPH4A, LIPH, TMEM266, NOXA1, TTC9, RNF207,
NUDT12, ST6GAL1, ELSPBP1, PGPEP1, FBXO48, ZNF654, MAP3K14, HS1BP3, PAQR6, GTF3A, SPRY3, ARHGEF37, SYP, PDK3, GBP3, MYOF, HLTF, FUCA1, AP3S2, FTH1, EID3, E2F7, PFKFB2, AJM1, EEIG2,
KIFC2, TMC8, WNT2B, NT5C2, CREB3L4, ACBD4, CLDN1, SEMA3G, MST1R, FOXQ1, PAOX, STAT6, CACNA2D4, AMDHD1, PHF11, ACADSB, ZNF682, GSTK1, TMBIM4, KAZALD1, ZNF10, AIF1L, GCA, PLIN4, CYP2C9,
CCL28, THAP10, CCNDBP1, BKGD, TBC1D9, ERAP1, ASIC1, SELENOM, TMEM276, C8orf48, GFPT2, COL6A1, PRKRA, PCBP3, TINF2, ZNF181, TECTA, HEXIM2, TRIM54, PARP3, SDCBP, SDR16C5, TNS3, HOMEZ, CENPI,
TBC1D12, C2orf76, TRAM1, GPNMB, ZDHHC24, RDH10, GBE1, ZNF140, ZNF658, APLN, SPATA31H1, SLC26A2, ENO2, GNG7, KRCC1, MT1X, GTF2IRD2B, CYP39A1, HMGN5, NRCAM, ZNF302, FAM149B1, GRN, ORMDL2, SLC4A7,
PSME1, REX1BD, RFX5, MEGF6, STOML1, MMUT, RAB36, CD302, CD70, RPS6KA2, MBNL2, C5, CFB, LTN1, KDELR3, PLLP, PARM1, FGD6, MCC, LYRM9, BDH2, CD59, CCNE2, LPCAT3, TK2,
PGGHG, LMF1, RASA1, CST3, ZNF480, CLEC2D, MGAM, HS6ST2, G6PD, PARVA, SLC25A43, MAP2K6, ZFYVE28, SPAG4, MUC20, KLHL13, SAMD9, BBLN, FOXD4L3, TMEM129, ZNF502, S1PR4, CTSD, ACSL5, CFAP68,
ARHGAP30, LGALS3, TGM1, ZNF33A, CBR3, TMTC4, CPNE4, SPANXB1, DNAJC25, HSD3B7, SRPX, MMP23B, IZUMO4, ZCCHC12, DGKI, ALPK2, RIPOR3, IQCN, RNF181, GPR83, IL17RC, GBA1, MCTP1, GON7, PLK2,
UBXN6, MROH6, MAGED2, YPEL3, BLOC1S1, IFT70B, FLVCR2, DNAH2, ATE1, ANKMY2, XIAP, ALDH16A1, KCP, CCRL2, GRIN2C, H2BC12, SMARCA1, HTRA3, SLC26A1, PTPRJ, MAGEH1, TUBA1A, SHROOM4, USE1, PBXIP1,
GPR39, ATP6V0E1, PHEX, TSPAN7, CFH, ABHD14A, PRDM8, CTSB, PCDHGB7, THAP9, SLC36A4, NREP, TLCD4, P2RY11, FNIP1, AKR1C2, PNMA2, CD46, MT1E, ARHGAP27, PSAP, TMEM134, GSTM3, RAB40A, OSTN,
CDK1, P2RY6, ABCA9, N4BP2L1, HSD17B11, TGFBR3, TCEAL1, C1orf53, HEG1, ACCS, SPATA20, VSIG1, FBXO25, OGFRL1, DNAH1, PHOSPHO2, ETFBKMT, CIRSR, BRCA1, ZNF547, SDR42E1, ZNF747, SLC38A12, RELB, PCYT1B,
RDH5, EPOR, FMO5, NADSYN1, TMOD2, SLC25A36, IL6, SLC35B4, ALDOC, ISM1, GSTO2, GOLGA8A, UTP25, ZNF845, HLA-C, HBP1, ZNF117, ARHGAP4, GPRASP3, SPG11, FAM110B, SCNN1A, EPM2A, SUCLG2, SHOC1,
POFUT4, GOLGA6L4, ZNF33B, STC1, NRBP2, RAB3B, RAB13, PINK1, HLA-A, SESN3, HLA-B, PARP14, CCDC85B, SCP2, GPR146, SMIM14, MOSPD2, HEXA, RAB15, CD9, NTN4, OSCP1, ZNF862, UBXN11, TGIF1,
BAIAP3, SCAPER, VIPR1, SORBS2, CHMP2A, CST1, SLC49A3, TCEAL9, ALPK3, TSC22D3, CPQ, PIK3R1, LY6G5B, SH3BGRL, FAM167A, NT5DC1, CHAC1, LMNTD2, SLC25A27, WDR13, CD47, EPHX1, TMEM141, AFAP1L2, ASB13,
DNAJC10, ARHGAP29, SPEF2, TRIM34, NIT2, SARAF, PIPOX, SHROOM2, RIMBP3C, SDC2, ENTREP1, JUP, MYO3A, ANKZF1, TSNAXIP1, MAFB, SLC30A9, TACSTD2, BEND6, PECAM1, STOX1, NRG2, NR3C1, ATP2A3, SHFL,
CYRIA, PIK3IP1, ZNF678, MED23, CEP135, YPEL2, GOLGA8N, BMERB1, ZMYND11, TMEM14B, SC5D, RETSAT, PTPRM, CHMP4A, MFNG, P4HA1, SLC43A1, RSRC1, RWDD2B, RPGRIP1, FBXL15, TMSB4X, SLC30A4, CHKB, EREG,
PPFIA4, BTD, N4BP2L2, PRR22, TMTC1, CFAP263, HPD, CLK1, PLCD1, KAT2B, UGGT2, OPTN, ILDR2, PROS1, PRDX5, GGPS1, SEPTIN11, HPDL, PTCHD4, MTARC1, CABLES1, AP5M1, SLC35A5, ZNF260, RESF1,
ALDH7A1, SUSD4, SECISBP2L, TCN2, GPAT2, IRF7, FBLN1, HAS2, MYO5C, TSPAN2, LY96, RNASE4, CCDC24, GSAP, FGD4, RAB28, FAM114A1, RHOJ, TRAPPC9, ZNF566, PXK, LNPK, ATP9A, GALT, ZNF229,
TRIOBP, CPA4, CCDC69, TEX14, ANKRD22, DYNC2I1, ERBB3, UBD, TCEAL8, IFT70A, RASD2, CCPG1, COL5A2, FBXL8, NEBL, UCP3, PARD6A, DENND4C, BPHL, PIGM, THBS3, SPP1, PADI3, ITGBL1, DHX32,
PPFIBP2, USP6, ZDHHC23, GPX4, ERLIN2, HSF4, CETN2, ARMCX3, CDON, RNF14, C1RL, ERAP2, SGPP2, GALNT3, HDDC3, CCDC30, THEM4, ABTB1, TMEM87B, MRPS16, OPLAH, ZNF461, NFE2L2, CREG1, TCIRG1,
RASL10B, PELI2, CHURC1, ARL4C, CCN3, STON2, CYBRD1, MMAB, ADPRHL1, AHNAK2, KIAA0319, TMEM150C, CAPS, NHLRC3, CLDN12, CCDC125, FCGBP, SQSTM1, BROX, PPP1R3F, GNPTG, SLC9A9, PARP9, NIPSNAP1, FAM241B,
ZNF350, BTN3A2, INKA2, AKNA, ELOVL7, UQCC5, TTLL3, GPR35, DNAJA4, NELL2, CFAP53, MMP11, DES, DYSF, ANKRD1, FLG, IL7R, RNPEPL1, OPRL1, ZNF559-ZNF177, SFXN3, PCBD2, STBD1, CREBL2, IFITM10,
THEM6, CXXC5, PLSCR4, INPP5D, GNG2, AP1G2, SRD5A3, FHIT, SPANXA2, HID1, GGT5, APH1B, ZMIZ2, CD180, CREBRF, TENT5C, TBC1D2, PAN2, MGAT4A, DLX4, NME3, GLMP, ANXA8L1, APBB3, CSTB,
SLC2A11, ZNF383, PPOX, DOK3, STK31, TP53I3, PSD3, C18orf32, ASAH1, ZSCAN18, LNPEP, AMDHD2, PLEKHH1, IMPA2, USP37, ZNF41, RNF6, EPC2, TSACC, MTIF3, XPNPEP1, BLZF1, TTC3, GOLGB1, OR4F3,
SLC17A5, CCDC122, FLT3LG, ARHGAP24, OSR1, SMAD6, NFKBIE, OTUB2, MDFIC, RALGPS2, METTL25B, PJVK, PCDHGA11, GTF2IRD2, ACADVL, CTSO, PLCL1, MTRES1, FST, ZNF568, MIGA1, EMB, GOLGA7B, ANKS1B, ELF3,
SCAMP1, GHDC, SLC25A46, ICAM3, ADGRG2, GABRE, CELF6, STAT2, ANTKMT, ABRAXAS1, ZBTB41, NDUFAF3, UGDH, ARMCX2, PXMP4, AKR1E2, KLHL42, HOXB3, DGKQ, VPS41, CARMIL2, B2M, IL7, TAPBP, NLRC4,
TREX2, RNF215, GOLGA8B, IFT52, DTX3L, IFI35, TOX2, BHLHE41, AP3B2, TC2N, DDIT4, MGST1, CLEC2B, CYTH4, CAPG, KLHL5, SRSF6, COMTD1, PROCA1, CFAP221, PTK6, KLHL4, IFITM1, ABTB2, DRC8,
CPLANE1, SCN9A, APBA1, FAM13C, CYB5D2, SLC25A14, GNPDA2, FBXW10B, THAP6, RFPL4AL1, NXT2, NFE2L3, ULK3, MGST3, SSR4, TMEM144, CHST4, NFKBIZ, RASSF4, DCAF4L1, FKBP7, AMH, HSD17B14, BACC1, EPS8L2,
TRPT1, LMBRD2, GARIN2, GALNT7, MGAT4B, SLC16A6, SOS2, GFUS, RAMP1, RGL1, BAIAP2L2, RORA, NMNAT2, DBP, SCN2A, NUPR1, WIPI1, MED31, VASH1, B9D1, LGALS8, SH3GL2, ST8SIA5, ACTR10, ZNF311,
ITFG2, NFKBIA, LANCL2, BRWD1, SVIL, PCYT2, SP140, REELD1, WDSUB1, CCDC78, PLA2G6, EPAS1, PJA2, TMEM256, TENM1, ITGAV, CA2, LRIT3, OAT, TMEM38A, DCAF16, PLXNB3, ACY1, CD55, RNF180,
FAM13A, LOX, TSSK4, SLC66A3, CTSW, NBN, PRKAA2, IDS, CLIC5, NEFM, AASDH, ITIH3, DUSP13B, LRG1, SLC38A4, ZNF85, YY2, BNIP3, SEC31B, VAT1, CD68, SYT17, STAM2, POU6F2, SPDYE2,
CCDC150, DHRS2, ABHD4, ATP6V1G2, IFIH1, TRAF1, LPIN3, DIS3, MRPS33, DPYSL3, TCF25, SCRN2, SPMIP1, TMCO4, ZBED8, GSTM4, BIRC3, CALCOCO1, ZBTB20, DNAJB14, LRIG1, EPHX4, TNFSF9, HCLS1, GVQW3,
ARL6IP5, SEC14L2, DNHD1, SPATA18, PSENEN, LAMA3, SNTB1, MLPH, IGFBP4, TNNC1, WASHC5, PMAIP1, PARD6B, PPARGC1A, RIMKLA, ABCA7, VEGFB, IL11RA, C10orf143, SYTL5, GCC2, C8G, FGF13
